flumazenil
Homo sapiens, DrugCentral

Targets (16):
- GABRA5 (gamma-aminobutyric acid type A receptor subunit alpha5): pKd 9.3; ion channel
- GABRA6 (gamma-aminobutyric acid type A receptor subunit alpha6): allosteric antagonist; mechanism of action; pKi 6.83; ion channel
- GABRD (gamma-aminobutyric acid type A receptor subunit delta): pKi 9.05; ion channel
- GABRB1 (gamma-aminobutyric acid type A receptor subunit beta1): pKi 9.05; ion channel
- GABRG2 (gamma-aminobutyric acid type A receptor subunit gamma2): allosteric antagonist; mechanism of action; pKi 9.046; ion channel
- GABRB3 (gamma-aminobutyric acid type A receptor subunit beta3): allosteric antagonist; mechanism of action; pKi 9.046; ion channel
- GABRA4 (gamma-aminobutyric acid type A receptor subunit alpha4): allosteric antagonist; mechanism of action; pKi 8.7; ion channel
- GABRB2 (gamma-aminobutyric acid type A receptor subunit beta2): pKi 9.05; ion channel
- GABRQ (gamma-aminobutyric acid type A receptor subunit theta): pKi 9.05; ion channel
- GABRG1 (gamma-aminobutyric acid type A receptor subunit gamma1): pKi 9.05; ion channel
- GABRA3 (gamma-aminobutyric acid type A receptor subunit alpha3): pKi 8.09; ion channel
- GABRG3 (gamma-aminobutyric acid type A receptor subunit gamma3): pKi 9.05; ion channel
- GABRP (gamma-aminobutyric acid type A receptor subunit pi): pKi 9.05; ion channel
- GABRA1 (gamma-aminobutyric acid type A receptor subunit alpha1): pKd 8.7; ion channel
- GABRE (gamma-aminobutyric acid type A receptor subunit epsilon): pKi 9.05; ion channel
- GABRA2 (gamma-aminobutyric acid type A receptor subunit alpha2): pKi 8.24; ion channel
